MP_ABNORMAL_BONE_MARROW_ADIPOSE_TISSUE_MORPHOLOGY
Mus musculus, MSigDB 2026.2.Mm, Mammalian Phenotype Ontology

any structural anomaly of the functionally distinct adipose depot that is located within the skeleton and has the potential to exert both local and systemic effects on metabolic homeostasis, skeletal remodeling, hematopoiesis, and the development of bone metastases

Exact source: MP:0030007

Members (7):
Il11, Clstn3, Dnmt3a, Zfp467, Ppard, Mfap2, Bmncr
